Phenotype: trunk mesenchyme
Species: Danio rerio
Database: ZFIN single-gene phenotypes, by affected structure or process
Identifier: ZFA:0000081
Parent terms: is a mesenchyme
Child terms with annotated genes: paraxial mesoderm (60)
Aspect: zebrafish anatomy

Genes whose perturbation gives this phenotype (1):
- cdx4 (caudal type homeobox 4): (distended) cdx4<tv205c/tv205c> (TU) ZDB-PUB-071029-9

Further genes annotated to more specific terms (59):
- bmp7a (bone morphogenetic protein 7a)
- ctnnb2 (catenin, beta 2)
- lpin1a (lipin 1a)
- mespbb (mesoderm posterior bb)
- lurap1 (leucine rich adaptor protein 1)
- bmp2b (bone morphogenetic protein 2b)
- ube2d2 (ubiquitin-conjugating enzyme E2D 2 (UBC4/5 homolog, yeast))
- lef1 (lymphoid enhancer binding factor 1)
- prr7 (proline rich 7 (synaptic))
- zeb2a (zinc finger E-box binding homeobox 2a)
- greb1 (growth regulating estrogen receptor binding 1)
- itga5 (integrin subunit alpha 5)
- tbxta (T-box transcription factor Ta)
- foxa3 (forkhead box A3)
- cdkn1ca (cyclin dependent kinase inhibitor 1Ca)
- coasy (Coenzyme A synthase)
- pnrc2 (proline-rich nuclear receptor coactivator 2)
- cdh15 (cadherin 15, type 1, M-cadherin (myotubule))
- qkia (QKI, KH domain containing, RNA binding a)
- foxc1a (forkhead box C1a)
- prickle1a (prickle homolog 1a)
- elp3 (elongator acetyltransferase complex subunit 3)
- eaf1 (ELL associated factor 1)
- tbx6 (T-box transcription factor 6)
- dyrk3 (dual specificity tyrosine phosphorylation regulated kinase 3)
- churc1 (churchill domain containing 1)
- cygb1 (cytoglobin 1)
- npc1 (Niemann-Pick disease, type C1)
- eaf2 (ELL associated factor 2)
- snai1a (snail family zinc finger 1a)
- cthrc1a (collagen triple helix repeat containing 1a)
- gon4lb (gon-4 like b)
- smad5 (SMAD family member 5)
- gli2a (GLI family zinc finger 2a)
- tnpo1 (transportin 1)
- ift38 (intraflagellar transport 38)
- ipo8 (importin 8)
- def6a (DEF6 guanine nucleotide exchange factor a)
- gpc4 (glypican 4)
- cdh2 (cadherin 2, type 1, N-cadherin (neuronal))
- shha (sonic hedgehog signaling molecule a)
- cspg4 (chondroitin sulfate proteoglycan 4)
- tbx16 (T-box transcription factor 16)
- socs4 (suppressor of cytokine signaling 4)
- ppp1r12a (protein phosphatase 1, regulatory subunit 12A)
- ctnnd1 (catenin delta 1)
- cap1 (cyclase associated actin cytoskeleton regulatory protein 1)
- dkk1b (dickkopf WNT signaling pathway inhibitor 1b)
- dnaaf11 (dynein axonemal assembly factor 11)
- lbx2 (ladybird homeobox 2)
- myo1g (myosin IG)
- ripply1 (ripply transcriptional repressor 1)
- mastl (microtubule associated serine/threonine kinase-like)
- fgf8a (fibroblast growth factor 8a)
- smo (smoothened, frizzled class receptor)
- msgn1 (mesogenin 1)
- noto (notochord homeobox)
- ctsba (cathepsin Ba)
- vangl2 (VANGL planar cell polarity protein 2)
